Disease: hypotrichosis 13
Species: Homo sapiens
Database: GenCC gene-disease validity submissions
Identifier: MONDO:0014390

Genes (1):
- KRT71 (keratin 71): limited (autosomal dominant, Ambry Genetics); limited (unknown, Labcorp Genetics (formerly Invitae)) PMID:20346438 PMID:22592156; limited (autosomal dominant, G2P) PMID:22592156; moderate (autosomal dominant, PanelApp Australia) PMID:14632181 PMID:19713490
